# HIRA

Organism: Homo sapiens
Source: miEAA, miRTarBase mature

microRNAs (2):
hsa-miR-17-3p, hsa-miR-877-3p
